# bZIP52 (AT1G06850) (part 1 of 2)

Organism: Arabidopsis thaliana
Source: AGRIS AtRegNet

DAP-seq targets, PMID 27203113 (4709):
3BETAHSD/D2, 4CL2, A/N-InvB, AAE13, AAE18, AAK6, AAP1, AAPT2, ABA3, ABCB13, ABCB19, ABCB21, ABCB26, ABCB27, ABCB6, ABCB7, ABCB9, ABCC1, ABCC12, ABCC2, ABCC8, ABCD1, ABCE2, ABCF4, ABCG1,
ABCG21, ABCG23, ABCG25, ABCG31, ABCG32, ABCG33, ABCG34, ABCG35, ABCG37, ABCG40, ABCG41, ABCG5, ABCI13, ABCI18, ABCI21, ABF3, ABIL1, ACA7, ACAT2, ACC1, ACC2, ACD32.1, ACHT4, ACLB-1, ACLB-2,
ACO1, ACO2, ACR3, ACR4, ACS10, ACS11, ACT11, ACT7, ACX6, ADF4, ADS2, ADSS, AG, AGB1, AGD15, AGD4, AGD9, AGL103, AGL104, AGL18, AGL19, AGL23, AGL26, AGL28, AGL38,
AGL41, AGL55, AGL56, AGL72, AGL86, AGL87, AGL92, AGO1, AGO3, AGO4, AGO9, AGP1, AGP10, AGP12, AGP14, AGP15, AGP16, AGP17, AGP18, AGP2, AGP21, AGP22, AGP24, AGP31, AGP7,
AHL18, AHL22, AIG2, AIM1, AIR1, AIR3, AIRP2, AKR4C10, AL4, AL5, ALATS, ALDH22A1, ALDH2B7, ALDH3I1, ALDH6B2, ALE2, ALF5, ALMT1, ALPHA-VPE, ALS3, ALY1, ALY2, AME3, AMSH1, AMSH3,
AMT1;2, AN, ANAC087, ANK6, ANN6, ANNAT2, ANNAT3, ANNAT4, ANNAT7, ANTR2, AO, AP3, AP4.3A, APC1, APC11, APD2, APG10, APG7, APM1, APRL4, APRL5, APT2, APY1, APY2, ARA12,
ARAC5, ARC3, ARC5, ARF16, ARF3, ARFA1F, ARG1, ARI1, ARI10, ARI3, ARL1, ARO2, ARP8, ARPC1A, ARPN, ASA2, ASAT1, ASF1B, ASG1, ASG3, ASL1, ASP1, ASP2, ASP3, ASY1,
AT1G01130, AT1G01250, AT1G01300, AT1G01310, AT1G01453, AT1G01540, AT1G01770, AT1G01970, AT1G02080, AT1G02160, AT1G02330, AT1G02540, AT1G02570, AT1G02670, AT1G02816, AT1G02890, AT1G02990, AT1G03020, AT1G03150, AT1G03280, AT1G03320, AT1G03440, AT1G03457, AT1G03540, AT1G03590,
AT1G03820, AT1G03830, AT1G03910, AT1G03990, AT1G04000, AT1G04171, AT1G04445, AT1G04501, AT1G04650, AT1G04680, AT1G04790, AT1G04910, AT1G04960, AT1G05370, AT1G05380, AT1G05520, AT1G05640, AT1G05710, AT1G05730, AT1G05780, AT1G05835, AT1G05950, AT1G06060, AT1G06170, AT1G06240,
AT1G06370, AT1G06475, AT1G06500, AT1G06550, AT1G06560, AT1G06710, AT1G06750, AT1G06790, AT1G06840, AT1G06880, AT1G06930, AT1G06980, AT1G06990, AT1G07070, AT1G07170, AT1G07210, AT1G07280, AT1G07310, AT1G07650, AT1G07920, AT1G07990, AT1G08270, AT1G08310, AT1G08440, AT1G08800,
AT1G09010, AT1G09230, AT1G09280, AT1G09421, AT1G09730, AT1G09820, AT1G09890, AT1G09932, AT1G10000, AT1G10020, AT1G10120, AT1G10140, AT1G10160, AT1G10220, AT1G10280, AT1G10300, AT1G10865, AT1G10900, AT1G10990, AT1G11050, AT1G11090, AT1G11110, AT1G11185, AT1G11200, AT1G11280,
AT1G11362, AT1G11380, AT1G11550, AT1G11670, AT1G11684, AT1G11770, AT1G11780, AT1G11905, AT1G12000, AT1G12211, AT1G12244, AT1G12340, AT1G12390, AT1G12423, AT1G12600, AT1G12660, AT1G12670, AT1G12800, AT1G12830, AT1G13030, AT1G13160, AT1G13635, AT1G13680, AT1G13810, AT1G13880,
AT1G13970, AT1G13990, AT1G14040, AT1G14390, AT1G14570, AT1G14580, AT1G14650, AT1G14730, AT1G14770, AT1G14910, AT1G15030, AT1G15060, AT1G15130, AT1G15240, AT1G15405, AT1G15540, AT1G15670, AT1G16270, AT1G16320, AT1G16430, AT1G16480, AT1G16489, AT1G16520, AT1G16560, AT1G16690,
AT1G16770, AT1G16820, AT1G16825, AT1G16960, AT1G17090, AT1G17277, AT1G17345, AT1G17540, AT1G17600, AT1G17620, AT1G17630, AT1G17910, AT1G18170, AT1G18265, AT1G18290, AT1G18335, AT1G18415, AT1G18470, AT1G18550, AT1G18610, AT1G18660, AT1G18700, AT1G18740, AT1G18773, AT1G18830,
AT1G18871, AT1G18960, AT1G19230, AT1G19290, AT1G19310, AT1G19420, AT1G19430, AT1G19485, AT1G19490, AT1G19540, AT1G19560, AT1G19720, AT1G19830, AT1G19835, AT1G19840, AT1G19880, AT1G20015, AT1G20070, AT1G20360, AT1G20370, AT1G20390, AT1G20400, AT1G20490, AT1G20500, AT1G20550,
AT1G20680, AT1G20730, AT1G20750, AT1G20770, AT1G20823, AT1G20925, AT1G20967, AT1G20970, AT1G21065, AT1G21080, AT1G21200, AT1G21327, AT1G21340, AT1G21470, AT1G21490, AT1G21560, AT1G21590, AT1G21610, AT1G21630, AT1G21651, AT1G21730, AT1G21800, AT1G21920, AT1G21973, AT1G21975,
AT1G22040, AT1G22060, AT1G22065, AT1G22080, AT1G22100, AT1G22110, AT1G22190, AT1G22290, AT1G22320, AT1G22470, AT1G22550, AT1G22570, AT1G22690, AT1G22870, AT1G22882, AT1G22910, AT1G22930, AT1G23100, AT1G23240, AT1G23450, AT1G23460, AT1G23465, AT1G23620, AT1G23990, AT1G24010,
AT1G24110, AT1G24267, AT1G24290, AT1G24480, AT1G24570, AT1G24733, AT1G25275, AT1G25300, AT1G25430, AT1G25500, AT1G26140, AT1G26170, AT1G26180, AT1G26200, AT1G26208, AT1G26250, AT1G26330, AT1G26390, AT1G26420, AT1G26580, AT1G26610, AT1G26773, AT1G26790, AT1G26921, AT1G26930,
AT1G26940, AT1G27040, AT1G27090, AT1G27420, AT1G27520, AT1G27750, AT1G27850, AT1G28280, AT1G28375, AT1G28580, AT1G28630, AT1G28650, AT1G28660, AT1G28770, AT1G28870, AT1G28890, AT1G28930, AT1G29080, AT1G29179, AT1G29270, AT1G29320, AT1G29355, AT1G29430, AT1G29470, AT1G29700,
AT1G29720, AT1G29870, AT1G30050, AT1G30130, AT1G30350, AT1G30390, AT1G30440, AT1G30473, AT1G30630, AT1G30640, AT1G30690, AT1G30720, AT1G30795, AT1G30990, AT1G31030, AT1G31110, AT1G31220, AT1G31270, AT1G31300, AT1G31310, AT1G31370, AT1G31430, AT1G31485, AT1G31710, AT1G31730,
AT1G31772, AT1G31790, AT1G32090, AT1G32290, AT1G32375, AT1G32385, AT1G32570, AT1G32660, AT1G32740, AT1G32810, AT1G32820, AT1G32890, AT1G33050, AT1G33080, AT1G33100, AT1G33450, AT1G33680, AT1G33750, AT1G33811, AT1G33830, AT1G33940, AT1G33950, AT1G34020, AT1G34090, AT1G34220,
AT1G34320, AT1G34420, AT1G34520, AT1G34545, AT1G34590, AT1G34630, AT1G35170, AT1G35220, AT1G35330, AT1G35360, AT1G35960, AT1G36035, AT1G36070, AT1G36095, AT1G36185, AT1G36230, AT1G36320, AT1G36420, AT1G36490, AT1G36580, AT1G36730, AT1G36732, AT1G36763, AT1G36936, AT1G36980,
AT1G36990, AT1G36992, AT1G37180, AT1G37190, AT1G38149, AT1G41750, AT1G41840, AT1G42130, AT1G42470, AT1G42480, AT1G42525, AT1G42710, AT1G42980, AT1G43040, AT1G43680, AT1G43723, AT1G43770, AT1G43883, AT1G43930, AT1G44608, AT1G44830, AT1G45000, AT1G45120, AT1G45150, AT1G45246,
AT1G46554, AT1G47320, AT1G47380, AT1G47430, AT1G47495, AT1G47610, AT1G47660, AT1G47930, AT1G48060, AT1G48070, AT1G48080, AT1G48090, AT1G48095, AT1G48210, AT1G48405, AT1G48430, AT1G48510, AT1G48580, AT1G48610, AT1G48745, AT1G49032, AT1G49220, AT1G49290, AT1G49350, AT1G49460,
AT1G49500, AT1G50040, AT1G50070, AT1G50100, AT1G50140, AT1G50270, AT1G50330, AT1G50450, AT1G50590, AT1G50650, AT1G50670, AT1G50730, AT1G50750, AT1G50910, AT1G50980, AT1G51055, AT1G51350, AT1G51560, AT1G51580, AT1G51745, AT1G51810, AT1G51850, AT1G51860, AT1G51890, AT1G51900,
AT1G51990, AT1G52050, AT1G52110, AT1G52155, AT1G52390, AT1G52440, AT1G52565, AT1G52615, AT1G52700, AT1G53025, AT1G53220, AT1G53290, AT1G53340, AT1G53630, AT1G53690, AT1G54070, AT1G54095, AT1G54200, AT1G54215, AT1G54217, AT1G54220, AT1G54280, AT1G54290, AT1G54320, AT1G54460,
AT1G54500, AT1G54700, AT1G54775, AT1G54870, AT1G55140, AT1G55260, AT1G55390, AT1G55430, AT1G55535, AT1G55700, AT1G55750, AT1G55820, AT1G55840, AT1G55928, AT1G56030, AT1G56140, AT1G56145, AT1G56612, AT1G56620, AT1G56630, AT1G57550, AT1G58037, AT1G58055, AT1G58235, AT1G58248,
AT1G58265, AT1G58460, AT1G58561, AT1G59570, AT1G59740, AT1G59790, AT1G59910, AT1G60060, AT1G60070, AT1G60130, AT1G60770, AT1G60890, AT1G61260, AT1G61270, AT1G61430, AT1G61620, AT1G61660, AT1G61690, AT1G61740, AT1G61750, AT1G61795, AT1G61830, AT1G61850, AT1G61880, AT1G61890,
AT1G61900, AT1G61970, AT1G62045, AT1G62095, AT1G62290, AT1G62330, AT1G62480, AT1G62520, AT1G62630, AT1G62835, AT1G63010, AT1G63150, AT1G63430, AT1G63720, AT1G63840, AT1G63850, AT1G63880, AT1G64260, AT1G64330, AT1G64600, AT1G64820, AT1G65010, AT1G65090, AT1G65180, AT1G65240,
AT1G65570, AT1G65780, AT1G65845, AT1G65920, AT1G66260, AT1G66290, AT1G66475, AT1G66760, AT1G66780, AT1G66880, AT1G67060, AT1G67120, AT1G67300, AT1G67390, AT1G67530, AT1G67580, AT1G67650, AT1G67670, AT1G67760, AT1G67950, AT1G68410, AT1G68440, AT1G68470, AT1G68552, AT1G68580,
AT1G68700, AT1G68862, AT1G68905, AT1G68980, AT1G69110, AT1G69210, AT1G69252, AT1G69430, AT1G69900, AT1G69910, AT1G69990, AT1G70030, AT1G70220, AT1G70270, AT1G70360, AT1G70480, AT1G70650, AT1G70740, AT1G70750, AT1G70985, AT1G71020, AT1G71360, AT1G71420, AT1G71460, AT1G71695,
AT1G71710, AT1G71870, AT1G72140, AT1G72240, AT1G72270, AT1G72290, AT1G72340, AT1G72416, AT1G72460, AT1G72490, AT1G72510, AT1G72660, AT1G72700, AT1G72720, AT1G72760, AT1G72780, AT1G72810, AT1G72820, AT1G72870, AT1G72960, AT1G73020, AT1G73040, AT1G73090, AT1G73110, AT1G73340,
AT1G73350, AT1G73380, AT1G73530, AT1G73550, AT1G73655, AT1G73920, AT1G73950, AT1G73980, AT1G74060, AT1G74250, AT1G74440, AT1G74640, AT1G74750, AT1G74770, AT1G74790, AT1G75210, AT1G75360, AT1G75420, AT1G75560, AT1G75590, AT1G75640, AT1G75710, AT1G75760, AT1G75891, AT1G75900,
AT1G76185, AT1G76210, AT1G76220, AT1G76330, AT1G76350, AT1G76405, AT1G76440, AT1G76520, AT1G76580, AT1G76620, AT1G76870, AT1G76880, AT1G76910, AT1G77030, AT1G77090, AT1G77200, AT1G77330, AT1G77460, AT1G77525, AT1G77550, AT1G77620, AT1G77640, AT1G77700, AT1G77855, AT1G78030,
AT1G78070, AT1G78172, AT1G78265, AT1G78310, AT1G78400, AT1G78520, AT1G78730, AT1G78780, AT1G78800, AT1G78850, AT1G78915, AT1G79100, AT1G79150, AT1G79245, AT1G79420, AT1G79529, AT1G79600, AT1G79720, AT1G79740, AT1G80000, AT1G80020, AT1G80120, AT1G80170, AT1G80290, AT1G80380,
AT1G80440, AT1G80570, AT1G80745, AT1G80800, AT1G81001, AT2G01020, AT2G01023, AT2G01070, AT2G01130, AT2G01275, AT2G01422, AT2G01440, AT2G01580, AT2G01600, AT2G01667, AT2G01690, AT2G01820, AT2G02600, AT2G02620, AT2G02630, AT2G02640, AT2G02680, AT2G02690, AT2G02700, AT2G02730,
AT2G02780, AT2G02880, AT2G03020, AT2G03140, AT2G03240, AT2G03250, AT2G03360, AT2G03380, AT2G03390, AT2G03490, AT2G03822, AT2G03990, AT2G04090, AT2G04100, AT2G04200, AT2G04210, AT2G04290, AT2G04300, AT2G04500, AT2G04540, AT2G04770, AT2G04840, AT2G04845, AT2G04852, AT2G04930,
AT2G04940, AT2G05110, AT2G05120, AT2G05171, AT2G05350, AT2G05518, AT2G05753, AT2G05770, AT2G05800, AT2G05980, AT2G06230, AT2G06290, AT2G06780, AT2G06822, AT2G06930, AT2G07090, AT2G07140, AT2G07170, AT2G07230, AT2G07300, AT2G07550, AT2G07684, AT2G07687, AT2G07699, AT2G07716,
AT2G07747, AT2G07811, AT2G07880, AT2G09589, AT2G09920, AT2G10570, AT2G10710, AT2G10760, AT2G10860, AT2G10921, AT2G11150, AT2G11240, AT2G11530, AT2G11800, AT2G11910, AT2G11940, AT2G12400, AT2G12407, AT2G12500, AT2G12650, AT2G12660, AT2G12670, AT2G12960, AT2G13274, AT2G13350,
AT2G13431, AT2G13440, AT2G13450, AT2G13510, AT2G13580, AT2G13590, AT2G13770, AT2G13840, AT2G13975, AT2G13990, AT2G14255, AT2G14288, AT2G14330, AT2G14770, AT2G14835, AT2G14940, AT2G15060, AT2G15100, AT2G15280, AT2G15750, AT2G15800, AT2G16245, AT2G16250, AT2G16290, AT2G16668,
AT2G16690, AT2G16710, AT2G16840, AT2G16955, AT2G17010, AT2G17080, AT2G17150, AT2G17170, AT2G17320, AT2G17340, AT2G17500, AT2G17580, AT2G17590, AT2G17680, AT2G17760, AT2G17785, AT2G17920, AT2G18100, AT2G18340, AT2G18465, AT2G18750, AT2G18770, AT2G18900, AT2G18980, AT2G19080,
AT2G19120, AT2G19290, AT2G19385, AT2G19390, AT2G19460, AT2G19530, AT2G19550, AT2G19780, AT2G19790, AT2G19840, AT2G19880, AT2G19893, AT2G20070, AT2G20142, AT2G20320, AT2G20362, AT2G20635, AT2G20724, AT2G20780, AT2G20784, AT2G20790, AT2G20910, AT2G21010, AT2G21120, AT2G21160,
AT2G21190, AT2G21340, AT2G21380, AT2G21390, AT2G21430, AT2G21460, AT2G22120, AT2G22180, AT2G22420, AT2G22520, AT2G22807, AT2G23020, AT2G23148, AT2G23390, AT2G23440, AT2G23530, AT2G23690, AT2G23720, AT2G23755, AT2G23808, AT2G23834, AT2G23840, AT2G23870, AT2G23945, AT2G23960,
AT2G23970, AT2G24110, AT2G24240, AT2G24360, AT2G24400, AT2G24530, AT2G24545, AT2G24645, AT2G24670, AT2G24760, AT2G24960, AT2G24990, AT2G25070, AT2G25270, AT2G25320, AT2G25350, AT2G25482, AT2G25650, AT2G25720, AT2G25730, AT2G25740, AT2G25770, AT2G25790, AT2G25800, AT2G25964,
AT2G26270, AT2G26370, AT2G26690, AT2G26695, AT2G26730, AT2G26780, AT2G26840, AT2G27090, AT2G27130, AT2G27160, AT2G27670, AT2G27900, AT2G27950, AT2G27980, AT2G28105, AT2G28330, AT2G28440, AT2G28460, AT2G28540, AT2G28625, AT2G28680, AT2G28690, AT2G28720, AT2G28780, AT2G28960,
AT2G29030, AT2G29210, AT2G30105, AT2G30220, AT2G30320, AT2G30350, AT2G30430, AT2G30460, AT2G30480, AT2G30530, AT2G30540, AT2G30650, AT2G30690, AT2G30695, AT2G30760, AT2G30984, AT2G31010, AT2G31018, AT2G31290, AT2G31460, AT2G31730, AT2G31790, AT2G31800, AT2G31820, AT2G32000,
AT2G32040, AT2G32070, AT2G32150, AT2G32170, AT2G32200, AT2G32275, AT2G32280, AT2G32380, AT2G32415, AT2G32450, AT2G32550, AT2G32730, AT2G32795, AT2G33000, AT2G33160, AT2G33170, AT2G33205, AT2G33255, AT2G33370, AT2G33440, AT2G33655, AT2G33780, AT2G33815, AT2G33830, AT2G33970,
AT2G34000, AT2G34100, AT2G34150, AT2G34230, AT2G34350, AT2G34357, AT2G34360, AT2G34585, AT2G34670, AT2G34760, AT2G34950, AT2G34990, AT2G35030, AT2G35070, AT2G35075, AT2G35215, AT2G35360, AT2G35390, AT2G35460, AT2G35470, AT2G35730, AT2G35810, AT2G35840, AT2G35880, AT2G36325,
AT2G36355, AT2G36360, AT2G36370, AT2G36410, AT2G36480, AT2G36520, AT2G36690, AT2G36724, AT2G36810, AT2G36854, AT2G37020, AT2G37150, AT2G37540, AT2G37650, AT2G37820, AT2G37870, AT2G38410, AT2G38800, AT2G38840, AT2G38920, AT2G39210, AT2G39240, AT2G39270, AT2G39280, AT2G39420,
AT2G39500, AT2G39530, AT2G39670, AT2G39750, AT2G39950, AT2G40010, AT2G40020, AT2G40070, AT2G40233, AT2G40270, AT2G40350, AT2G40400, AT2G40430, AT2G40720, AT2G40745, AT2G40765, AT2G40800, AT2G40925, AT2G41060, AT2G41170, AT2G41450, AT2G41550, AT2G41620, AT2G41705, AT2G41710,
AT2G41760, AT2G41830, AT2G41950, AT2G41970, AT2G42190, AT2G42450, AT2G42490, AT2G42520, AT2G42750, AT2G43120, AT2G43140, AT2G43150, AT2G43160, AT2G43180, AT2G43235, AT2G43240, AT2G43255, AT2G43530, AT2G43535, AT2G43850, AT2G43960, AT2G44130, AT2G44230, AT2G44304, AT2G44330,
AT2G44500, AT2G44530, AT2G44660, AT2G44730, AT2G44780, AT2G44798, AT2G44920, AT2G44925, AT2G44995, AT2G45010, AT2G45090, AT2G45120, AT2G45180, AT2G45320, AT2G45340, AT2G45500, AT2G45540, AT2G45685, AT2G45820, AT2G45990, AT2G46040, AT2G46150, AT2G46375, AT2G46490, AT2G46580,
AT2G46640, AT2G46662, AT2G46780, AT2G46910, AT2G46940, AT2G47250, AT2G47310, AT2G47360, AT2G47440, AT2G47480, AT2G47640, AT2G47670, AT2G47740, AT2G47780, AT2G47830, AT2G47850, AT2G47880, AT2G47970, AT2G48030, AT2G48060, AT2G48160, AT3G01300, AT3G01472, AT3G01660, AT3G01710,
AT3G01790, AT3G01920, AT3G02030, AT3G02100, AT3G02125, AT3G02300, AT3G02590, AT3G02640, AT3G02670, AT3G02740, AT3G02880, AT3G03000, AT3G03290, AT3G03360, AT3G03550, AT3G03610, AT3G03770, AT3G03828, AT3G03847, AT3G03930, AT3G04150, AT3G04220, AT3G04480, AT3G04490, AT3G04500,
AT3G04732, AT3G04750, AT3G04780, AT3G04903, AT3G05050, AT3G05100, AT3G05170, AT3G05220, AT3G05320, AT3G05340, AT3G05390, AT3G05510, AT3G05525, AT3G05675, AT3G05685, AT3G05770, AT3G05860, AT3G05900, AT3G05905, AT3G06210, AT3G06310, AT3G06340, AT3G06433, AT3G06435, AT3G06530,
AT3G06545, AT3G06600, AT3G06670, AT3G06750, AT3G06770, AT3G06840, AT3G06868, AT3G06990, AT3G07000, AT3G07010, AT3G07025, AT3G07070, AT3G07150, AT3G07200, AT3G07250, AT3G07340, AT3G07350, AT3G07400, AT3G07530, AT3G07690, AT3G07760, AT3G07870, AT3G08000, AT3G08020, AT3G08520,
AT3G08530, AT3G08600, AT3G08620, AT3G08640, AT3G08680, AT3G08820, AT3G08840, AT3G08885, AT3G08930, AT3G08960, AT3G09010, AT3G09050, AT3G09100, AT3G09120, AT3G09180, AT3G09190, AT3G09200, AT3G09410, AT3G09450, AT3G09570, AT3G09620, AT3G09850, AT3G09960, AT3G09970, AT3G09975,
AT3G10720, AT3G10760, AT3G10845, AT3G10915, AT3G10930, AT3G11120, AT3G11130, AT3G11250, AT3G11300, AT3G11325, AT3G11370, AT3G11385, AT3G11390, AT3G11402, AT3G11420, AT3G11490, AT3G11590, AT3G11780, AT3G11830, AT3G11920, AT3G11964, AT3G12010, AT3G12012, AT3G12030, AT3G12100,
AT3G12150, AT3G12340, AT3G12590, AT3G12640, AT3G12910, AT3G12940, AT3G12970, AT3G13040, AT3G13070, AT3G13120, AT3G13160, AT3G13180, AT3G13224, AT3G13260, AT3G13270, AT3G13310, AT3G13435, AT3G13480, AT3G13510, AT3G13594, AT3G13630, AT3G13650, AT3G13672, AT3G13770, AT3G13898,
AT3G13900, AT3G13990, AT3G14120, AT3G14170, AT3G14205, AT3G14395, AT3G14470, AT3G14475, AT3G14490, AT3G14520, AT3G14530, AT3G14830, AT3G14840, AT3G14870, AT3G14960, AT3G15040, AT3G15115, AT3G15220, AT3G15359, AT3G15470, AT3G15548, AT3G15550, AT3G15604, AT3G16070, AT3G16230,
AT3G16350, AT3G16660, AT3G16800, AT3G16840, AT3G16850, AT3G16851, AT3G16940, AT3G17030, AT3G17100, AT3G17120, AT3G17140, AT3G17270, AT3G17365, AT3G17500, AT3G17560, AT3G17640, AT3G17670, AT3G17845, AT3G17998, AT3G18310, AT3G18510, AT3G18860, AT3G18950, AT3G19020, AT3G19120,
AT3G19184, AT3G19200, AT3G19300, AT3G19330, AT3G19508, AT3G19530, AT3G19595, AT3G19680, AT3G19690, AT3G19970, AT3G20365, AT3G20430, AT3G20541, AT3G20720, AT3G20800, AT3G20850, AT3G21100, AT3G21465, AT3G21481, AT3G21530, AT3G21620, AT3G21690, AT3G21937, AT3G21945, AT3G21965,
AT3G22020, AT3G22060, AT3G22250, AT3G22690, AT3G22770, AT3G22810, AT3G22980, AT3G23085, AT3G23160, AT3G23245, AT3G23320, AT3G23470, AT3G23480, AT3G23530, AT3G23600, AT3G23660, AT3G23740, AT3G23760, AT3G23840, AT3G23910, AT3G23940, AT3G24110, AT3G24240, AT3G24465, AT3G24790,
AT3G25060, AT3G25270, AT3G25430, AT3G25470, AT3G25572, AT3G25600, AT3G25790, AT3G26040, AT3G26240, AT3G26265, AT3G26340, AT3G26490, AT3G26530, AT3G26550, AT3G26560, AT3G26605, AT3G26730, AT3G26880, AT3G26935, AT3G27328, AT3G27390, AT3G27470, AT3G27480, AT3G27490, AT3G27520,
AT3G27540, AT3G27680, AT3G27700, AT3G27800, AT3G27825, AT3G27880, AT3G27950, AT3G28155, AT3G28160, AT3G28280, AT3G28400, AT3G28670, AT3G28680, AT3G28705, AT3G28710, AT3G28923, AT3G29000, AT3G29034, AT3G29040, AT3G29110, AT3G29120, AT3G29152, AT3G29153, AT3G29156, AT3G29260,
AT3G29300, AT3G29340, AT3G29410, AT3G29725, AT3G29739, AT3G29760, AT3G29778, AT3G29792, AT3G30213, AT3G30281, AT3G30390, AT3G30391, AT3G30416, AT3G30710, AT3G30737, AT3G30751, AT3G30778, AT3G30812, AT3G30813, AT3G30821, AT3G30859, AT3G30875, AT3G31630, AT3G31720, AT3G31920,
AT3G31940, AT3G32031, AT3G32040, AT3G32150, AT3G32383, AT3G32387, AT3G32455, AT3G32896, AT3G33055, AT3G33058, AT3G33118, AT3G33205, AT3G39935, AT3G41979, AT3G42200, AT3G42356, AT3G42712, AT3G42837, AT3G42940, AT3G43158, AT3G43220, AT3G43240, AT3G43402, AT3G43540, AT3G43572,
AT3G43590, AT3G43654, AT3G43660, AT3G43723, AT3G43825, AT3G43930, AT3G44035, AT3G44050, AT3G44096, AT3G44150, AT3G44190, AT3G44270, AT3G44590, AT3G44605, AT3G44610, AT3G44770, AT3G45070, AT3G45110, AT3G45230, AT3G45420, AT3G45530, AT3G45540, AT3G45620, AT3G45720, AT3G45740,
AT3G45775, AT3G45790, AT3G46050, AT3G46150, AT3G46240, AT3G46260, AT3G46360, AT3G46470, AT3G46630, AT3G46650, AT3G46720, AT3G46750, AT3G46904, AT3G46960, AT3G46990, AT3G47070, AT3G47110, AT3G47210, AT3G47250, AT3G47341, AT3G47610, AT3G47660, AT3G47840, AT3G47875, AT3G48030,
AT3G48120, AT3G48195, AT3G48230, AT3G48237, AT3G48275, AT3G48570, AT3G48760, AT3G48900, AT3G48950, AT3G49060, AT3G49220, AT3G49280, AT3G49550, AT3G49810, AT3G49925, AT3G50020, AT3G50030, AT3G50050, AT3G50130, AT3G50340, AT3G50370, AT3G50380, AT3G50640, AT3G50850, AT3G50940,
AT3G51150, AT3G51350, AT3G51410, AT3G51470, AT3G51750, AT3G51870, AT3G51890, AT3G51980, AT3G52130, AT3G52260, AT3G52270, AT3G52490, AT3G52500, AT3G52550, AT3G52570, AT3G52630, AT3G52640, AT3G52670, AT3G52790, AT3G52905, AT3G52990, AT3G53010, AT3G53080, AT3G53250, AT3G53360,
AT3G53365, AT3G53400, AT3G53402, AT3G53600, AT3G53840, AT3G53930, AT3G54060, AT3G54130, AT3G54270, AT3G54460, AT3G54500, AT3G54510, AT3G54520, AT3G54680, AT3G54740, AT3G54780, AT3G54802, AT3G54830, AT3G55020, AT3G55050, AT3G55310, AT3G55350, AT3G55430, AT3G55540, AT3G55600,
AT3G55640, AT3G55672, AT3G55700, AT3G55735, AT3G55840, AT3G55860, AT3G55960, AT3G56085, AT3G56130, AT3G56140, AT3G56200, AT3G56210, AT3G56408, AT3G56590, AT3G56680, AT3G56760, AT3G56810, AT3G56900, AT3G57060, AT3G57100, AT3G57170, AT3G57320, AT3G57380, AT3G57400, AT3G57450,
AT3G57470, AT3G57570, AT3G57580, AT3G57630, AT3G57780, AT3G57800, AT3G57810, AT3G57930, AT3G57940, AT3G57990, AT3G58050, AT3G58165, AT3G58230, AT3G58260, AT3G58420, AT3G58570, AT3G58640, AT3G58730, AT3G58760, AT3G58795, AT3G58860, AT3G58930, AT3G59040, AT3G59052, AT3G59120,
AT3G59130, AT3G59300, AT3G59430, AT3G59630, AT3G59890, AT3G59940, AT3G60050, AT3G60060, AT3G60110, AT3G60200, AT3G60238, AT3G60410, AT3G60510, AT3G60670, AT3G60730, AT3G60800, AT3G60850, AT3G60897, AT3G60940, AT3G60965, AT3G61028, AT3G61290, AT3G61390, AT3G61540, AT3G61715,
AT3G61723, AT3G61840, AT3G61920, AT3G62000, AT3G62010, AT3G62240, AT3G62260, AT3G62270, AT3G62310, AT3G62360, AT3G62370, AT3G62422, AT3G62490, AT3G62510, AT3G62570, AT3G62890, AT3G63003, AT3G63020, AT3G63240, AT3G63460, AT3G63480, AT3G63540, AT4G00225, AT4G00300, AT4G00500,
AT4G00600, AT4G00750, AT4G00752, AT4G00780, AT4G00840, AT4G00872, AT4G00890, AT4G00891, AT4G00955, AT4G00975, AT4G01000, AT4G01090, AT4G01150, AT4G01210, AT4G01245, AT4G01260, AT4G01290, AT4G01328, AT4G01350, AT4G01390, AT4G01515, AT4G01810, AT4G02100, AT4G02140, AT4G02180,
AT4G02200, AT4G02405, AT4G02480, AT4G02530, AT4G02540, AT4G02555, AT4G02580, AT4G02660, AT4G02740, AT4G02800, AT4G02920, AT4G03010, AT4G03090, AT4G03113, AT4G03120, AT4G03140, AT4G03230, AT4G03460, AT4G03490, AT4G03726, AT4G03740, AT4G03810, AT4G03827, AT4G03890, AT4G03920,
AT4G04250, AT4G04276, AT4G04632, AT4G04925, AT4G04960, AT4G04972, AT4G05030, AT4G05430, AT4G05510, AT4G05620, AT4G05631, AT4G06537, AT4G06538, AT4G06598, AT4G06613, AT4G06692, AT4G06700, AT4G06750, AT4G07458, AT4G07790, AT4G07931, AT4G07936, AT4G08115, AT4G08145, AT4G08360,
AT4G08395, AT4G08593, AT4G08630, AT4G08650, AT4G08949, AT4G08990, AT4G09120, AT4G09130, AT4G09370, AT4G09587, AT4G09630, AT4G09860, AT4G10370, AT4G10414, AT4G10580, AT4G10620, AT4G10730, AT4G10820, AT4G10865, AT4G10930, AT4G11175, AT4G11210, AT4G11290, AT4G11385, AT4G11560,
AT4G11630, AT4G11670, AT4G11790, AT4G11810, AT4G11900, AT4G12000, AT4G12005, AT4G12060, AT4G12500, AT4G12590, AT4G12640, AT4G12680, AT4G12750, AT4G12760, AT4G12780, AT4G12940, AT4G13040, AT4G13130, AT4G13261, AT4G13505, AT4G13540, AT4G13572, AT4G13575, AT4G13580, AT4G13680,
AT4G13968, AT4G14020, AT4G14160, AT4G14190, AT4G14200, AT4G14280, AT4G14290, AT4G14415, AT4G14615, AT4G14746, AT4G14980, AT4G15000, AT4G15061, AT4G15070, AT4G15075, AT4G15390, AT4G15610, AT4G15620, AT4G15630, AT4G15660, AT4G15710, AT4G15755, AT4G16045, AT4G16141, AT4G16180
